Organism: Rattus norvegicus
Source: Gene Ontology annotations
Aspect: biological process
Evidence codes: ISO sequence orthology

Genes annotated directly (2):
- RT1-Db1 (RT1 class II, locus Db1): involved in, ISO
- RT1-Da (RT1 class II, locus Da): involved in, ISO

Further genes annotated to more specific terms (43):
- Anxa1 (annexin A1)
- Ascl2 (achaete-scute family bHLH transcription factor 2)
- Bcl6 (BCL6, transcription repressor)
- Brd2 (bromodomain containing 2)
- Brd4 (bromodomain containing 4)
- Ccl19 (C-C motif chemokine ligand 19)
- Cd69 (Cd69 molecule)
- Ep300 (EP300 lysine acetyltransferase)
- Foxp3 (forkhead box P3)
- Gpr65 (G-protein coupled receptor 65)
- Hlx (H2.0-like homeobox)
- Il18 (interleukin 18)
- Il2 (interleukin 2)
- Il23a (interleukin 23 subunit alpha)
- Il27 (interleukin 27)
- Il4 (interleukin 4)
- Il4r (interleukin 4 receptor)
- Il6 (interleukin 6)
- Jak3 (Janus kinase 3)
- Lgals1 (galectin 1)
- Loxl3 (lysyl oxidase-like 3)
- Malt1 (MALT1 paracaspase)
- Mir301a (microRNA 301a)
- Mir326 (microRNA 326)
- Nfkbid (NFKB inhibitor delta)
- Nfkbiz (NFKB inhibitor zeta)
- Nlrp3 (NLR family, pyrin domain containing 3)
- Opa1 (OPA1, mitochondrial dynamin like GTPase)
- Pf4 (platelet factor 4)
- Prkcz (protein kinase C, zeta)
- Rara (retinoic acid receptor, alpha)
- Rc3h1 (ring finger and CCCH-type domains 1)
- Rc3h2 (ring finger and CCCH-type domains 2)
- Ripk2 (receptor-interacting serine-threonine kinase 2)
- Shb (SH2 domain containing adaptor protein B)
- Smad7 (SMAD family member 7)
- Socs5 (suppressor of cytokine signaling 5)
- Stat5a (signal transducer and activator of transcription 5A)
- Tbx21 (T-box transcription factor 21)
- Tnfsf18 (TNF superfamily member 18)
- Tnfsf4 (TNF superfamily member 4)
- Zbtb7b (zinc finger and BTB domain containing 7B)
- Zc3h12a (zinc finger CCCH type containing 12A)

GO term: regulation of T-helper cell differentiation
Any process that modulates the frequency, rate or extent of T-helper cell differentiation.
Identifier: GO:0045622
Parent terms: is a regulation of CD4-positive, alpha-beta T cell differentiation; is a regulation of immune response
Regulates: regulates T-helper cell differentiation
Child terms with annotated genes: negative regulation of T-helper cell differentiation (23); positive regulation of T-helper cell differentiation (23); regulation of T-helper 1 cell differentiation (10); regulation of T-helper 2 cell differentiation (12); regulation of T-helper 17 cell differentiation (28)
